mmu-miR-466f-3p
Mus musculus, DIANA-TarBase v9

Targets supported by HITS-CLIP (35):
Acvr2a, Adamtsl3, Ascc3, Cnst, Cux1, Cyp26b1, D5Ertd579e, Ddx46, Dlc1, Erap1, Fah, Garem1, Gmps, Jade2, Jun, L2hgdh, Laptm5, Lrp10, Mapk1ip1l, Mtf2, Pon1, Psen2, Purb, Rchy1, Slc19a2,
Slc38a3, Slc3a1, Slc40a1, Smco4, Susd6, Tlr7, Vps39, Zbtb41, Zbtb7b, Zfp689

Targets supported by HITS-CLIP, sRNA-Seq (30):
- Acox1 (acyl-Coenzyme A oxidase 1, palmitoyl)
- Adgrl2 (adhesion G protein-coupled receptor L2)
- Csnk1a1 (casein kinase 1, alpha 1)
- Daam1 (dishevelled associated activator of morphogenesis 1)
- Ddx1 (DEAD box helicase 1)
- Fosl2 (fos-like antigen 2)
- Ganab (alpha glucosidase 2 alpha neutral subunit)
- Gtf2i (general transcription factor II I)
- Inpp4a (inositol polyphosphate-4-phosphatase, type I)
- Junb (jun B proto-oncogene, AP-1 transcription factor subunit)
- Marchf6 (membrane associated ring-CH-type finger 6)
- Nop14 (NOP14 nucleolar protein)
- Osbpl8 (oxysterol binding protein-like 8)
- Pigs (phosphatidylinositol glycan anchor biosynthesis, class S)
- Ppip5k2 (diphosphoinositol pentakisphosphate kinase 2)
- Psmd1 (proteasome (prosome, macropain) 26S subunit, non-ATPase, 1)
- Ranbp2 (RAN binding protein 2)
- Rbfox2 (RNA binding protein, fox-1 homolog (C. elegans) 2)
- Scp2 (sterol carrier protein 2, liver)
- Sf1 (splicing factor 1)
- Slc37a3 (solute carrier family 37 (glycerol-3-phosphate transporter), member 3)
- Slc38a4 (solute carrier family 38, member 4)
- Slc6a6 (solute carrier family 6 (neurotransmitter transporter, taurine), member 6)
- Snrnp200 (small nuclear ribonucleoprotein 200 (U5))
- Supt16 (SPT16, facilitates chromatin remodeling subunit)
- Tnks2 (tankyrase, TRF1-interacting ankyrin-related ADP-ribose polymerase 2)
- Trp53inp2 (transformation related protein 53 inducible nuclear protein 2)
- Tusc2 (tumor suppressor 2, mitochondrial calcium regulator)
- Usp14 (ubiquitin specific peptidase 14)
- Wbp1l (WW domain binding protein 1 like)
